INTRACELLULAR TRAFFICKING AND SIGNAL TRANSDUCTION MODULATION
Homo sapiens, Enrichr library CM4AI U2OS Protein Localization Assemblies

Set type: subunits of a protein complex or assembly
Resource: https://cm4ai.org/

Genes (9):
PITPNM1 SNX25 AKAP11 RMDN2 ARHGEF12 TTC39B OSBP2 PITPNM3 LSG1
